Organism: Homo sapiens
Source: Harmonizome dataset GeneRIF Biological Term Annotations
Set type: biological term
Association: gene-biological term associations from literature-supported statements describing functions of genes
Measurement: association by literature curation

Genes (8):
SOD2, GAL, MGAM, IL6, TNFRSF1B, GCK, G6PC2, ADIPOQ

Set: glucoseinsulin
